# NONHSAG050918

Organism: Homo sapiens
Source: miEAA, NPInter mature

microRNAs (6):
hsa-miR-21-3p, hsa-miR-3139, hsa-miR-590-3p, hsa-miR-9-5p, hsa-miR-708-3p, hsa-miR-28-3p
